Organism: Homo sapiens
Source: Gene Ontology annotations
Aspect: molecular function
Evidence codes: IDA direct assay

Genes annotated directly (1):
- AIP (AHR interacting HSP90 co-chaperone): enables, IDA PMID:17329248

GO term: GAF domain binding
Binding to a GAF protein domain.
Identifier: GO:0036004
Parent terms: is a protein domain specific binding
